# abnormal cardiac muscle relaxation

Organism: Rattus norvegicus
Source: Rat Genome Database, Mammalian Phenotype annotations

altered ability of the cardiac/heart muscle to lengthen following contractions, often measured by dP/dt min

Genes whose perturbation gives this phenotype (1):
- Tnnt2 (troponin T2, cardiac type): PMID:10946062

Further genes annotated to more specific terms (1):
- Ttn (titin)

Identifier: MP:0004084
Parent terms: is a abnormal cardiovascular system physiology; is a abnormal muscle relaxation
Child terms with annotated genes: decreased cardiac muscle relaxation (1)
